Organism: Rattus norvegicus
Source: Rat Genome Database disease ontology annotations
Evidence codes: IDA direct assay; IEP expression pattern; IMP mutant phenotype; ISO sequence orthology; ISS sequence or structural similarity

Genes annotated directly (34):
- Prf1 (perforin 1): IEP PMID:10886554
- Tlr1 (toll-like receptor 1): ISO PMID:18256364
- Tlr7 (toll-like receptor 7): ISO PMID:18256364
- Cdk2 (cyclin dependent kinase 2): IMP PMID:17893107
- Edn1 (endothelin 1): IEP PMID:8569091 | treatment, IMP PMID:11601021
- Myoc (myocilin): IEP PMID:15610237
- Tlr11 (toll-like receptor 11): ISO PMID:18256364
- Alb (albumin): ISO from CTD PMID:1556257
- Ccl2 (C-C motif chemokine ligand 2): treatment, IMP PMID:10411686
- Tlr2 (toll-like receptor 2): ISO PMID:18256364
- Ccr6 (C-C motif chemokine receptor 6): treatment, IEP PMID:23192593
- Cfi (complement factor I): ISO from ClinVar; ISO PMID:18202746
- Cxcr1 (C-X-C motif chemokine receptor 1): IEP PMID:23336303
- C1qa (complement C1q A chain): ISO from CTD PMID:8840296
- Ep300 (EP300 lysine acetyltransferase): treatment, IMP PMID:24344329
- Il1b (interleukin 1 beta): IDA PMID:21871881
- C3 (complement C3): ISO from ClinVar PMID:24029428; ISS from MouseDO
- Tlr6 (toll-like receptor 6): ISO PMID:18256364
- Sparc (secreted protein acidic and cysteine rich): IEP PMID:8644857
- F5 (coagulation factor V): IMP PMID:15172885
- Angpt2 (angiopoietin 2): IDA PMID:16014048; IEP PMID:18272601
- Tlr9 (toll-like receptor 9): ISO PMID:18256364
- Tslp (thymic stromal lymphopoietin): ISO from CTD PMID:17686814; ISS from MouseDO
- Tlr5 (toll-like receptor 5): ISO PMID:18256364
- Cfb (complement factor B): ISO PMID:12091909; ISO PMID:2329415
- Ccn2 (cellular communication network factor 2): IEP PMID:15172885
- Cdkn1b (cyclin-dependent kinase inhibitor 1B): IEP PMID:16787597
- Tlr8 (toll-like receptor 8): ISO PMID:18256364
- Cfh (complement factor H): ISO from CTD PMID:14978182; ISO from ClinVar PMID:17018561; ISS from MouseDO
- Tgfbr2 (transforming growth factor, beta receptor 2): IDA PMID:11703592
- Pon1 (paraoxonase 1): ISO from CTD PMID:16175651
- Fn1 (fibronectin 1): IEP PMID:10082755
- Pfn1 (profilin 1): IDA PMID:8651905
- Tlr4 (toll-like receptor 4): ISO PMID:18256364

Further genes annotated to more specific terms (4):
Inf2, Sox18, Foxf1, Dgke

Disease: membranoproliferative glomerulonephritis
Chronic glomerulonephritis characterized histologically by proliferation of MESANGIAL CELLS, increase in the MESANGIAL EXTRACELLULAR MATRIX, and a thickening of the glomerular capillary walls. This may appear as a primary disorder or secondary to other diseases including infections and autoimmune disease SYSTEMIC LUPUS ERYTHEMATOSUS. Various subtypes are classified by their abnormal ultrastructures and immune deposits. Hypocomplementemia is a characteristic feature of all types of MPGN.
Identifier: DOID:2920
Synonyms: chronic glomerulonephritis, lobular; Dense Deposit Disease; Hypocomplementemic Glomerulonephritis; lobular glomerulonephritis; Membranoproliferative Glomerulonephritis, Type I; Mesangiocapillary Glomerulonephritis
Parent terms: is a immune system disease; is a Chronic Mesangial Proliferative Glomerulonephritis
Child terms with annotated genes: nephrotic syndrome type 7 (1); hypotrichosis-lymphedema-telangiectasia-renal defect syndrome (1); Glomerulonephritis with Isolated C3 Deposits and Factor H Deficiency (1); Glomerulopathy with Giant Fibrillar Deposits (3); C3 Glomerulopathy 3 (3)
